Organism: Canis lupus familiaris
Source: Gene Ontology annotations
Aspect: biological process
Evidence codes: IEA electronic annotation

Genes annotated directly (1):
- POLR2I (RNA polymerase II subunit I): involved in, IEA

GO term: maintenance of transcriptional fidelity during transcription elongation by RNA polymerase II
Suppression of the occurrence of transcriptional errors, such as substitutions and/or insertions of nucleotides that do not correctly match the template base, during the process of transcription elongation from an RNA polymerase II promoter.
Identifier: GO:0001193
Synonyms: maintenance of transcriptional fidelity during DNA-dependent transcription elongation from RNA polymerase II promoter; maintenance of transcriptional fidelity during DNA-templated transcription elongation from RNA polymerase II promoter
Parent terms: is a maintenance of transcriptional fidelity during transcription elongation; part of transcription elongation by RNA polymerase II
